Organism: Homo sapiens
Source: Probes & Drugs

Targets (10):
- NPY2R (neuropeptide Y receptor Y2): antagonist; biochemical pActivity 7.0; cellular pActivity 7.0
- ADRB3 (adrenoceptor beta 3): biochemical pActivity 5.02
- SLC6A2 (solute carrier family 6 member 2): biochemical pActivity 5.49
- TMEM97 (transmembrane protein 97): biochemical pActivity 6.69
- SLC6A3 (solute carrier family 6 member 3): biochemical pActivity 5.33
- HTR2B (5-hydroxytryptamine receptor 2B): biochemical pActivity 5.36
- TSPO (translocator protein): biochemical pActivity 6.01
- DRD3 (dopamine receptor D3): biochemical pActivity 5.79
- HTR1D (5-hydroxytryptamine receptor 1D): biochemical pActivity 5.82
- SIGMAR1 (sigma receptor chaperone 1): biochemical pActivity 6.58

Compound: JNJ-5207787
